GO0030424 axon
Rattus norvegicus, miEAA, miRWalk GO mature

microRNAs (27):
- rno-let-7a-5p
- rno-let-7b
- rno-let-7b-5p
- rno-let-7c-5p
- rno-let-7d-3p
- rno-let-7d-5p
- rno-let-7i
- rno-let-7i-5p
- rno-miR-1-3p
- rno-miR-128-3p
- rno-miR-129-5p
- rno-miR-133a-3p
- rno-miR-138-5p
- rno-miR-146a-5p
- rno-miR-185-5p
- rno-miR-18a-5p
- rno-miR-214-3p
- rno-miR-223-3p
- rno-miR-23a-3p
- rno-miR-27a-3p
- rno-miR-27b-3p
- rno-miR-320-3p
- rno-miR-338-3p
- rno-miR-34a-5p
- rno-miR-382-5p
- rno-miR-494-3p
- rno-miR-92a-3p
